facial nerve structural organization
Sus scrofa, Gene Ontology annotations

The process that contributes to the act of creating the structural organization of the facial nerve. This process pertains to the physical shaping of a rudimentary structure. This sensory and motor nerve supplies the muscles of facial expression and the expression and taste at the anterior two-thirds of the tongue. The principal branches are the superficial ophthalmic, buccal, palatine and hyomandibular. The main trunk synapses within pterygopalatine ganglion in the parotid gland and this ganglion then gives of nerve branches which supply the lacrimal gland and the mucous secreting glands of the nasal and oral cavities.

Identifier: GO:0021612
Synonyms: facial nerve structural organisation
Parent terms: is a cranial nerve structural organization; part of facial nerve morphogenesis
Aspect: biological process
Evidence codes: IEA electronic annotation; ISS sequence or structural similarity

Genes annotated directly (1):
- EGR2 (early growth response 2): involved in, IEA; ISS

Genes annotated directly: involved in, IEA (5):
NRP1 NRP2 PLXNA3 PLXNA4 SEMA3F
